Organism: Mus musculus
Source: Enrichr library MGI Mammalian Phenotype 2017
Set type: genes associated with a phenotype

Genes (11):
Bach2 Bcl6 Exo1 Hoxc4 Msh2 Pcna Pkn1 Polb Polq Rev3l Ung

Gene set: MP:0004815 abnormal somatic hypermutation frequency
